# CN, 10kb TSS upstream, stringent threshold 1e-5

Organism: Homo sapiens
Source: Enrichr library Enrichr Users Contributed Lists 2020
Set type: gene lists contributed by users
Resource: https://maayanlab.cloud/Enrichr

Genes (1481):
FARSB, RAB28, SEPTIN10, SMNDC1, MTHFD2L, LRRC14, TMEM184C, LIPI, SENP8, TASOR, INSYN1, TFAM, PABPC3, THOP1, FANCM, SLC26A6, CGB5, LRRCC1, EML6, BSCL2, ST3GAL5, BRD2, PIP5KL1, TNIK, STK3,
DCLRE1B, LIMK1, RNF224, YME1L1, POLR2G, NFATC2, NKTR, SRD5A1, BBS12, CD164L2, TGFBR1, ATP8B3, RIOK2, SPDYA, FXYD7, IFNAR2, EMP3, INSIG1, SAP30, PRPF40A, RBM19, PIM2, SNX6, LSS, LPCAT3,
RPS14, PAOX, MBLAC2, GALR3, SCARB1, PEX11B, ZNF490, TEX264, RALY, FANCB, ATG4D, GNG14, MBLAC1, MMGT1, RNF212B, LRAT, MIR542, TBL2, DCAF8, IKZF5, CGB3, ANKRD27, USP20, TRIOBP, PMM1,
METTL27, TEAD2, METTL26, BMP8A, GLIS2, DENND3, ALG12, SLC25A20, HINT1, BRAT1, PIK3CD, TVP23C, SYNE4, DOLPP1, DGKE, APAF1, DNAJC21, FOXN4, STX6, SIAH1, PAK5, CHD6, ACADM, CBARP, FBXL12,
RRAD, SYTL3, CGB8, STRN, MCM8, PFKFB1, MIR194-2, ABRAXAS1, AK7, ITPA, YY1AP1, ECE1, MAGIX, HMGN1, ACP1, IFT81, ACADS, FN3KRP, RAB11A, UBE2I, ATG2B, HSP90B1, ETFDH, NXF1, ACOT9,
PEX11G, MAP1A, GRTP1, HAUS3, ARHGAP35, FUT2BP, CHTOP, NEIL2, LEMD2, RANBP17, NSUN6, POLM, CGB2, DUSP8, MTM1, GAL3ST4, LETM2, ZMIZ1, ZNF654, CRK, BRSK1, ONECUT2, PDE5A, TOMT, CHST15,
WDR62, MIEN1, DEFB124, BRD3, RECQL4, TIMM10B, B9D2, UTP6, ATXN7L3, DNAJC3, TFEB, MEI1, SLAIN1, VKORC1L1, ATP6V0C, CCDC183, SLC23A3, FER1L4, CCDC74A, FBXO22, RTL8A, QARS1, IQUB, RUNDC3B, P2RY1,
IL11RA, CYP11A1, MAPK8, TAFA3, CTXN1, MBTPS1, ZBTB49, NRIP3, ZNF718, TMEM221, CTC1, TBC1D13, RUSC1, PRKD2, PHAX, OTULINL, GHITM, INSM2, DUSP5, RAB11B-AS1, CACNG5, PGRMC1, SLC25A11, RCHY1, KCNH7,
EEF2KMT, ARCN1, ARSA, PRMT3, SCYL1, BAIAP2L1, GALT, MADD, GMCL2, NPC2, ACAP1, NEAT1, PDZD2, ANKMY1, TVP23C-CDRT4, OGFOD2, ATAD3B, BROX, ZNF382, MXI1, GTF2H5, CRELD1, IDH2, AIP, SARAF,
SLC35A2, BRPF1, RPP25L, DERL3, EIF3CL, RASA1, TCP1, POLR2I, THAP3, ZFAND1, TSPAN11, AGTPBP1, EIF4B, ZNF414, YPEL1, MPLKIP, ABTB2, SETSIP, TMEM151B, MAP1LC3B, RNF227, TUFT1, GCLC, MIR132, GLCE,
SELENOV, OCEL1, FGFR3, INPP5A, INHBC, CRTC2, WWP1, ZBTB7B, IRX1, KCNK13, CDK17, PAPSS1, CNPPD1, SLC9A6, KCNN2, TTC4, ZBTB14, FHAD1, GID4, CLCN2, TYW1, RWDD2A, HEXIM2, GID8, CERS4,
PRMT7, MAP1LC3B2, PCGF2, TMEM14C, TECPR2, AKR7A2, MICOS13, SF3B6, RHCE, PSMD13, BACH1, BZW1, HSPB7, HAUS7, MIR149, CDC42BPG, REXO1, DUSP7, SLAIN2, SETD1A, ARHGEF25, WDR97, CARM1, CACTIN, PRR13,
NCOA6, TRIP10, TMUB2, PYY, DNAJB6, SNAP25, MRPS9, DNAJC1, ATP12A, EPHA8, AZIN1, TRIR, PAQR4, NR6A1, MIR212, CCDC187, ST6GAL1, IDH1, HOXC13, CHMP5, NRDE2, GCAT, RPS9, CCNE1, MOSPD3,
ATF7IP2, PLCG1, SIT1, PI4K2B, TMEM259, APBB2, PITX2, ZDHHC20, MRPL52, BNIP2, PRSS57, AKR1A1, EIF3A, RAB6C, PRAM1, EEF1A2, RELB, MGAT1, DLG3, NEK7, FBXL15, ASPHD2, PDRG1, USP37, RAP1B,
ALDH16A1, BAG3, IFT25, COX7A2L, CFAP206, BCO2, SMIM1, RALGDS, TRMT61A, KLHL26, F8A1, PABPC1, SLC39A1, LMBR1, MOB3A, HECTD3, TMEM14B, LRRC10B, NKX2-3, ACTR1A, RAB36, MRPL34, ADIPOR1, CNPY4, ASNS,
RIMS2, NUP93, MIR450A1, METTL16, MTMR3, STKLD1, CCDC14, DGKQ, CCDC120, PPIL2, TJP1, CGB1, LSM3, PPP3R1, MARF1, RHOT2, ARL10, YWHAE, SNED1, CELF6, MTFMT, DHX9, PLIN5, KMT2B, PCDH19,
DMC1, ARRDC4, TEAD3, PRKRA, ZNF670, PXMP2, NCOR2, GUSB, SAMD4B, EEF1E1, SLC39A5, PSME2, KDM6B, NFRKB, BLOC1S3, TRIM2, RAB4B, GLT8D2, GCSH, TUT4, IQSEC1, ALG10B, EEF1AKMT3, RAP2B, RPL27A,
LNPEP, NUB1, FAM217B, KLF10, PAX9, PLAG1, CAPN15, PGRMC2, PYGB, BARD1, ZC3H6, FLYWCH2, ANTKMT, AKAP1, SPCS3, UBE2W, MYDGF, HAND1, SIGMAR1, TBCC, SMARCA4, KLF13, PPP1R2P1, ULK1, KCNJ10,
WDR45B, ETFB, SPG7, PHTF2, CEP95, TARDBP, ZNF595, GFOD2, BICRA, RAB39A, EIF3L, HSP90B2P, BBS9, PRSS53, MMP14, CELF3, CYTH3, MIR424, TRIO, SMCHD1, MSTO1, EIF3B, MYO9B, CASC3, GINS1,
PLCD3, MEA1, SLC16A10, FAM13B, NRM, RND2, MIR450A2, TRRAP, ABHD17A, LUZP1, TMEM87B, RAB3A, WDR83, DDX12P, EFNB1, ARRDC5, RASA4, TOMM34, MBOAT7, RER1, SLC16A8, TLCD2, TIMMDC1, CUL3, MYL9,
TRIM8, MRPL49, APEH, LIG1, TMEM38B, CYSRT1, PRPF38A, GANAB, ARRDC2, DESI1, CEP63, DCAF4, TSC1, KIF13B, NYX, ATAD3C, NCBP3, KIF6, TIPE2, MIR664B, POLN, NANS, ECI2, BAIAP3, ADAMTS10,
KLC4, PTPRCAP, SLC30A7, KAT8, RAB6A, CMIP, LRRC42, MIR450B, RAB24, SPAG5, GPR137, LRRC45, GFPT2, VPS11, ELOVL5, HSD11B2, PLEC, GTF2F2, HSPB9, TRIM27, ARHGEF17, PER1, SCPEP1, TOX4, DRC3,
ARID3A, PSRC1, SENP1, AUNIP, PPP1R16A, ZNF488, RGS9BP, EVL, CGB7, FGFRL1, QTGAL, HMGA1, SLC45A3, FAM86B2, PPP1R37, PLCD1, NCAN, METRN, DPAGT1, LAMP2, PPP1R2B, MKRN4P, AHNAK, ADPGK, ESRRA,
CNGA4, SERF2, DESI2, KIF5A, FAM86B1, EP300, SAMD8, CACFD1, ARHGAP8, ICE2, DEPDC5, RABL3, RNF31, VPS53, FSCN3, NDUFAF3, RNPEPL1, ITFG1, ZNF558, ARRDC3, TJAP1, CMC2, FRS2, CYBC1, GPBP1,
GABRG3, MIR219A1, HTT, N4BP3, PCBP3, PLEKHF1, SUSD3, KCNK4, SCFD1, LIN37, ATF7IP, FOXA1, FBXL13, HCN2, POR, RPLP2, DDX27, RTBDN, ZKSCAN5, RHD, DOHH, MPST, GRPEL1, FAF1, TECR,
AKR7A3, RNH1, MAP3K13, MVB12A, AMMECR1, CDHR4, MORN1, PARN, F8A3, ZNF764, MIR503, NRARP, TUBGCP2, ANKRD9, RNF38, SCLY, TMEM14EP, ANKRD10, UHMK1, PARP3, SEPTIN6, PIGW, SNX18, CLIP2, ACADVL,
EEPD1, BCL2L2, ENKUR, TBC1D10B, NISCH, MIEF2, CBLN1, PHF13, MKNK1, NUDT7, PRPSAP2, TKT, SULT6B1, MEIS3P1, MORN2, MLXIPL, CATSPERH, ANKRD49, PTDSS2, RAN, LDOC1, VLDLR, AEBP1, ANKS3, GATA4,
GNS, PTTG3P, RPL30, ZNF429, LRRC23, STAG3, MFN2, COL4A1, TK1, BMP8B, BAP1, NLK, GOLGA2, TESK2, DOP1B, LRRC28, EEF1D, NCOA7, ZNF821, PPP1R26, LRTOMT, L3MBTL1, PIF1, SLC30A1, MRPS18B,
DDAH2, PLEKHA3, MROH1, HHIPL1, CCDC112, TLE2, DYNC1LI1, FADS1, TXN2, USP8, CKS2, MIR22, RAI2, NHP2, PSD3, HIC2, SPATA2L, MED31, ARID3C, CCNB1, SLC35E2A, MYOZ1, FEM1C, STYX, SPG21,
SPHK2, NFE2L2, BLVRB, ART5, PRDX3, NOSIP, RUVBL2, SNTB2, SNORD123, TOM1L1, PRKCG, TIPARP, DCP2, DDX11, TDRD1, XPO5, MYH9, NFATC1, SLC35E2B, WDR73, RFX1, CCNG1, PTCH2, RRAS2, SMIM20,
LGI4, FDX1, ABHD8, IGF1R, CARHSP1, CENPO, DPYD, CLBA1, TMEM65, MTCH2, EPOR, CCNG2, DCAF4L2, TMEM14DP, UBE4B, ACSS3, MED28, FNIP1, RMRP, PKNOX1, DPEP2, TUSC3, STUB1, LHB, MAPK1,
RCC1L, ATAT1, FAM219A, MKRN1, NCAPD2, IGF2BP1, MAP4K2, ZNF117, RAD23B, TCF7L2, CREBBP, FANCE, PLEKHO2, MEIS3P2, MTDH, SNAI1, ARF5, COG2, DLG1, ALDH6A1, FOXB1, FBN2, COPB2, PIGN, CEP170,
TMEM79, GATA3, CIRBP, MIMS2, SYT2, ZNFX1, NDEL1, TMEM143, MIER2, RTL8C, CLOCK, CDCA2, PMEL, RASA4B, KDELR1, DVL1P1, TYW1B, CADM2, ZNF708, GLMN, BRF1, SHC1, SLC26A11, PPP6R2, COX6B1,
IMPDH1, ADORA2A, SNORD82, MAP1LC3A, PSMC3, WDR91, SLC25A45, GOLGA5, GRINA, GDF5, POLD1, ZNF526, HEMK1, CTBS, PPP1R2, GON4L, ATAD3A, URB1, EPS15L1, ZNF90, TIGD2, RFX2, HIP1, ZNF385A, KDM3A,
ATP13A1, HADH, ZNF716, POLR2E, SETX, STXBP1, ING1, HIC1, ATP6AP1L, DDX11L8, CKMT2, HLF, UBA3, FAM186A, CBLB, AKAP8L, RINT1, SAMD10, VPS26A, PITRM1, OSGIN1, EIF2B3, PRRG3, KYAT3, CELSR3,
DVL1, SET, JUP, CDYL, HSF4, MRPS5, CNNM2, MIR3065, SCAF1, MRPS24, CHKA, MGMT, DMAC2L, TNNI3, ZBTB35, PSIP1, MIR7-2, APIP, PEPD, MAN1A1, ANO8, PIGV, ENTPD8, BCAP31, RAD21L1,
ANG, ZNF728, SYT9, CCL25, SCO2, NGLY1, FICD, PLA2G12A, CEP85L, KATNAL2, SLC38A12, GNL3L, HCFC1R1, ABHD4, POLR1C, SLC19A3, CREB5, KCNG3, RAB21, TTC7A, TMEM141, CABP7, NMT1, ATPAF2, SHPRH,
FUT2, SLC33A2, JAG2, TMEM97, ANAPC4, RTL8B, TUBGCP4, GAA, PSMC5, CASP8AP2, HIGD2A, HSD17B11, PPP1R12B, TMEM44, HGS, TBC1D10A, ALKBH6, C1QL1, LRRC27, MFNG, HINT3, SH2B3, TMEM86A, BAZ2A, CPNE3,
SDHAF4, RAD54L, NDUFC1, ZNF732, CCDC25, ITPKA, RGS2, ACSS2, TIA1, NPHP3, SIAE, KIAA1958, ATRAID, SUN1, ZNF726, SYCE3, MAPKBP1, PRR5, CIMIP2A, CYB5R1, CIMIP2B, CHCHD5, ALG11, RFT1, BRCC3,
CLTB, SAMTOR, CHCHD6, IARS2, CTRL, WDR81, IQGAP1, AP3D1, BLOC1S1, MIR192, EMD, CCM2, PNKP, PI4KB, SHF, RIT1, AKR7L, PRDX5, ZSWIM6, GPHRB, CDC42BPB, HEY2, MIGA2, SLC31A1, ZNF507,
PJVK, CIAO2B, FUS, PFN1, RBFOX2, GYS1, ABCF3, SYNGR4, PSMG1, RAB22A, PDCD2L, PPP4R4, MIR7-1, TOB2, FBRS, ZSCAN10, FKBP5, RD3, CGN, NPAS4, HAGHL, NARS2, NRN1, MLEC, MKNK2,
MINDY1, MRPL55, FKBP3, EIF2AK1, PELI1, UBIAD1, HK1, COL1A1, TENT5C, GIGYF2, ERP29, CREM, SEPTIN9, TVP23B, ADSS2, FOXN2, CTDSP2, FAM241A, FOXO6, ATXN2L, TCF4, MAF1, NFYA, DENND1A, PISD,
CYB561D2, RNASE4, ACTL6A, KIAA2013, SMIM14, CNTNAP1, ENGASE, CNIH2, MRPS14, ZBED4, RSPH1, RAC3, PRELID3A, TRIM28, FIZ1, SEMA3B, TMX1, LRIF1, CDK16, PPP1R13B, ARID4B, ZFP62, GPC2, ALK, HYPK,
CCT2, GOLGA3, COQ10A, INTS4, SLCO4A1, RPL19, POMGNT1, ANAPC16, CHRAC1, GGA1, RCOR2, SYNRG, DGCR2, HELB, NUP62, GADD45B, GSTO2, GPHRA, EIF1AY, SPRED3, CTNNBIP1, IL4I1, GZF1, SRP54, KCNC3,
LDHB, GSG1, BLZF1, LIMS1, ADGB, CSTF3, LARGE1, LSM12, GLB1L2, TGFB3, NUDT1, BPHL, NLGN2, ANO10, GCC1, UBALD1, MIER1, CYLD, INKA1, CMC1, PIAS3, NFKBIE, ATP13A3, RDH5, HCST,
EHMT2, DKKL1, HEXD, CNOT4, RBM48, ABCD3, CHPF, CEP131, MAPKAPK3, FNBP1L, RIC8A, NELFCD, IRX5, NHEJ1, DNAJC16, DNAJC30, PDPR, CCNH, TLX2, RPS16, MIA3, GAS7, SLC25A25, HS3ST6, REL,
PTTG2, MAD2L2, MMACHC, EGR1, GABRB2, HEATR5A, UGP2, TMED7, MARCHF3, PALM3, IBA57, CRMP1, ERICH4, CDADC1, ITFG2, CHTF18, SERTAD3, ZBTB44, MOAP1, MIR210, HMGN2, GPRIN1, DCLRE1A, PCGF3, PPP1R18,
RNF207, LY6G6C, PER3, STPG3, ST6GALNAC4, ZNF557, CD99L2, MCC, UPF2, ID3, AVL9, BORA, STX2, CORO1B, NABP2, PPP1CC, RPL23A, GMCL1, SQLE, SYT14, PLEKHB1, DDA1, RAP1BL, FBXL17, PRKCD,
HNRNPL, PRKN, EPHB3, XXYLT1, RNF121, SOX12, RDH12, MKLN1, GHR, PSENEN, NINL, ZBTB26, COQ4, TTLL5, NUDT8, SLC25A1, CCDC74B, PIH1D1, CD151, DKC1, POLR3H, SBNO2, LTO1, RSRC2, ALG9,
PINLYP, DRC10, ZNF275, ARL6IP4, LIN7C, RBMX, DNAJA2, MIR1179, ZCCHC10, AKAP13, RBFA, COX5B, FOXRED2, SLC34A3, OARD1, PLCB3, RING1, ACAP2, ETV1, NHSL3, ARHGAP26, DRC9, PALLD, LFNG, UBN1,
APH1B, GBF1, ABCB9, CIC, EIF3C, TSEN34, SCRT1, ROCK1, SNTA1, FAM221B, SUFU, TBCD, NRDC, MPP2, DTNB, RAB6D, PPM1M, INIP, TMEM200A, BRI3, KLF11, ARHGAP12, IRF2BP1, RAD23A, NUDT4,
STK32C, AKNA, AK9, ZNF408, HNRNPUL2, PUF60, NAMPT, SGMS1-AS1, CATSPERE, EMC9, CLCN6, NMB, CCND3, NT5E, NOP16, HIGD2B, KIF15, TPT1, AP3M1, NOL3, HACL1, DDI2, UNC119B, FAM199X, TOR2A,
PTTG1, PRR3, HCN3, TSN, NUDT18, ITM2B, CBL, LRRC3, PIM3, MYADM, PHC2, ZNF358, CRYZL1, GPR108, WDFY2, TUBB, VPS37A, PEAK1, TULP2, PIM1, CARS2, CDC14A, MSH5, SNRPD3, EIF4EBP2,
TPST2, SPATA6, MEIS3, PHRF1, ID2, CLDN6, NDUFA11, NCAPH2, TPPP3, GM2A, F8A2, CCDC78, USP14, ATP23, ADAM11, SPACDR, KCTD15, ARMC8, KCTD5, TM9SF2, MAST1, SECISBP2, CTF1, FDXACB1, ZMYND12,
CCDC3, PCNX3, MYBL2, RAB3IP, DCAF4L1, PPAT, POLR1D, PCTP, DMWD, ATP5ME, ACBD6, ZNF524, VAPB, TRIM11, COMMD1, GABARAPL2, SMPD1, ALG6, NDUFA10, CFL1, CAD, DDRGK1, ZC2HC1A, AMDHD2, SNRPC,
PPP2R5B, LSM2, FAM162A, LUC7L, TARS3, HDLBP, GNB2, SELENOF, ARHGAP29, B4GALT3, CD19, EVI5L, AGRN, NET1, RTN4, SNHG18, CCDC85B, UQCRB, NEURL4, PSMG4, CDKL5, TMED7-TICAM2, AXIN1, MACROD2, PJA2,
RXRA, TEX46, CFAP221, DCTD, INSL3, EPHA7, RBCK1, CLIC4, LPCAT4, MAN2B1, MAPKAPK2, FAM161B, CRAT, ALG10, CACHD1, ARHGEF19, DNAH9, WIZ, FNBP1, CPD, TLX1, HNRNPF, CNKSR3, NDOR1, PDE4C,
ABCD4, ZRANB3, TRPT1, ZP3, PAXX, TIPE1, EIF3K, TPT1P8, LRIG2, LYRM1, LARP7, PTOV1, KCTD8, PYY3, DCLRE1C, DLC1, MNT, HSPE1, APRT, SNX24, ENO2, PLOD3, RNF126, SLC25A16, PYCR3,
MMS19, ZNF335, GART, CRB2, FAM53A, CNOT11, HNRNPA3, ARL5B, HSD17B8, RADIL, PGAP2, HMGXB3, EIF1AX, CC2D1B, AATF, DEPP1, COQ8B, ACY1, KCNA4, ETS1, REEP6, DUSP10, NXNL1, GGN, DIPK1B,
GGA3, RPL36, NUCLEOLIN, DEPTOR, UBAC1, GMDS
